# myopathy

Organism: Rattus norvegicus
Source: Rat Genome Database disease ontology annotations
Further genes annotated only to more specific terms: 509
Evidence codes: ISO sequence orthology; ISS sequence or structural similarity

A muscular disease in which the muscle fibers do not function resulting in muscular weakness.

Genes annotated directly (91):
- Tbck (TBC1 domain containing kinase): ISO from ClinVar PMID:16199547
- Mtm1 (myotubularin 1): ISO from ClinVar PMID:32581362
- Clcn1 (chloride voltage-gated channel 1): ISO from ClinVar PMID:10430417
- Mybpc1 (myosin binding protein C1): ISO from ClinVar PMID:25679999
- Sdha (succinate dehydrogenase complex flavoprotein subunit A): ISO from ClinVar PMID:25741868
- Phkb (phosphorylase kinase regulatory subunit beta): ISO from ClinVar PMID:25741868
- Hadha (hydroxyacyl-CoA dehydrogenase trifunctional multienzyme complex subunit alpha): ISO from ClinVar PMID:10352164
- Bag3 (BAG cochaperone 3): ISO from ClinVar PMID:25741868
- Dgat1 (diacylglycerol O-acyltransferase 1): ISO from ClinVar PMID:25741868
- Pla2g6 (phospholipase A2 group VI): ISO from ClinVar PMID:18414213
- Actn2 (actinin alpha 2): ISO from ClinVar PMID:25741868
- Col6a2 (collagen type VI alpha 2 chain): ISO from ClinVar PMID:25741868
- Cftr (CF transmembrane conductance regulator): ISO from ClinVar PMID:11186891
- Alpl (alkaline phosphatase, biomineralization associated): ISO from ClinVar PMID:10332035
- Cacna1s (calcium voltage-gated channel subunit alpha1 S): ISO from ClinVar PMID:19825159
- Ctnnb1 (catenin beta 1): ISO from ClinVar PMID:25741868
- Piezo2 (piezo-type mechanosensitive ion channel component 2): ISO from ClinVar PMID:25741868
- Kansl1 (KAT8 regulatory NSL complex subunit 1): ISO from ClinVar PMID:24056718
- Kcnq1 (potassium voltage-gated channel subfamily Q member 1): ISO from ClinVar PMID:12051962
- Atp2a1 (ATPase sarcoplasmic/endoplasmic reticulum Ca2+ transporting 1): ISO from ClinVar PMID:25741868
- Gaa (alpha glucosidase): ISO from ClinVar PMID:11071489
- Stim1 (stromal interaction molecule 1): ISO from ClinVar PMID:25741868
- Tpm2 (tropomyosin 2): ISO from ClinVar PMID:22832343
- Col12a1 (collagen type XII alpha 1 chain): ISO from ClinVar PMID:25741868
- Inpp5k (inositol polyphosphate-5-phosphatase K): ISO from ClinVar PMID:25741868
- Col6a1 (collagen type VI alpha 1 chain): ISO from ClinVar PMID:11707460
- Cacnb1 (calcium voltage-gated channel auxiliary subunit beta 1): ISO from ClinVar PMID:25741868
- Pnpla2 (patatin like domain 2, triacylglycerol lipase): ISO from ClinVar PMID:17187067
- Nadk2 (NAD kinase 2, mitochondrial): ISO from ClinVar PMID:25741868
- Acta1 (actin, alpha 1, skeletal muscle): ISO from ClinVar PMID:25741868
- Plec (plectin): ISO from ClinVar PMID:10652001
- Cbs (cystathionine beta synthase): ISO from ClinVar PMID:10363126
- Gria3 (glutamate ionotropic receptor AMPA type subunit 3): ISO from ClinVar PMID:29016847
- Morc2 (MORC family CW-type zinc finger 2): ISO from ClinVar PMID:25741868
- Nsd2 (nuclear receptor binding SET domain protein 2): ISO from ClinVar PMID:25741868
- Dmd (dystrophin): ISO from ClinVar PMID:15643612
- Col6a3 (collagen type VI alpha 3 chain): ISO from ClinVar PMID:28492532
- Lig3 (DNA ligase 3): ISO from ClinVar PMID:25741868
- Tpm3 (tropomyosin 3): ISO from ClinVar PMID:12467750
- Cryab (crystallin, alpha B): ISO from ClinVar PMID:25741868
- Gfpt1 (glutamine fructose-6-phosphate transaminase 1): ISO from ClinVar PMID:23794683
- Ano5 (anoctamin 5): ISO from ClinVar PMID:25741868
- Tk2 (thymidine kinase 2): ISO from ClinVar PMID:22345218
- Cyc1 (cytochrome c-1): ISO from ClinVar PMID:28492532
- Syne1 (spectrin repeat containing nuclear envelope protein 1): ISO from ClinVar PMID:25741868
- Vps13a (vacuolar protein sorting 13 homolog A): ISO from ClinVar PMID:25741868
- Pyroxd1 (pyridine nucleotide-disulphide oxidoreductase domain 1): ISO from ClinVar PMID:25741868
- Slc26a3 (solute carrier family 26 member 3): ISO from ClinVar PMID:16199547
- Polg (DNA polymerase gamma, catalytic subunit): ISO from ClinVar PMID:11555352
- Dysf (dysferlin): ISO from ClinVar PMID:16100712
- Cpt2 (carnitine palmitoyltransferase 2): ISO from ClinVar PMID:10090476
- Etfdh (electron transfer flavoprotein dehydrogenase): ISO from ClinVar PMID:25741868
- Acad9 (acyl-CoA dehydrogenase family, member 9): ISO from ClinVar PMID:25741868
- Sftpc (surfactant protein C): ISO from ClinVar PMID:25741868
- Tango2 (transport and golgi organization 2 homolog): ISO from ClinVar PMID:25741868
- Dok7 (docking protein 7): ISO from ClinVar PMID:16794080
- Capn3 (calpain 3): ISO from ClinVar PMID:25741868
- Kcna1 (potassium voltage-gated channel subfamily A member 1): ISO from ClinVar PMID:23349320
- Asnsd1 (asparagine synthetase domain containing 1): ISS from MouseDO
- Fbxl19 (F-box and leucine-rich repeat protein 19): ISO from ClinVar PMID:25741868
- Lama5 (laminin subunit alpha 5): ISO from ClinVar PMID:25741868
- Scn4a (sodium voltage-gated channel alpha subunit 4): ISO from ClinVar PMID:15596759
- Slc2a1 (solute carrier family 2 member 1): ISO from ClinVar PMID:25741868
- Ggps1 (geranylgeranyl diphosphate synthase 1): ISO from ClinVar PMID:25741868
- Ascc1 (activating signal cointegrator 1 complex subunit 1): ISO from ClinVar PMID:25741868
- Tnnt1 (troponin T1, slow skeletal type): ISO from ClinVar PMID:25741868
- Iscu (iron-sulfur cluster assembly enzyme): ISO from ClinVar PMID:28492532
- Ccdc78 (coiled-coil domain containing 78): ISO from ClinVar PMID:16199547
- Ryr1 (ryanodine receptor 1): ISO from ClinVar PMID:10051009
- Chat (choline O-acetyltransferase): ISO from ClinVar PMID:25741868
- Syt1 (synaptotagmin 1): ISO from ClinVar PMID:25741868
- Casq1 (calsequestrin 1): ISO from ClinVar PMID:25741868
- Ndufs4 (NADH:ubiquinone oxidoreductase subunit S4): ISO from ClinVar PMID:19107570
- Ap4m1 (adaptor related protein complex 4 subunit mu 1): ISO from ClinVar PMID:17576681
- Ren (renin): ISO from ClinVar PMID:25741868
- Tmem43 (transmembrane protein 43): ISO from ClinVar PMID:25741868
- Ahcy (adenosylhomocysteinase): ISO from ClinVar PMID:19177456
- Msto1 (misato mitochondrial distribution and morphology regulator 1): ISO from ClinVar PMID:25741868
- Scn5a (sodium voltage-gated channel alpha subunit 5): ISO from ClinVar PMID:25741868
- Sarnp (SAP domain containing ribonucleoprotein): ISO from ClinVar PMID:25741868
- Lama2 (laminin subunit alpha 2): ISO from ClinVar PMID:12601554
- Atp1a3 (ATPase Na+/K+ transporting subunit alpha 3): ISO from ClinVar PMID:20301294
- Ttn (titin): ISO from ClinVar PMID:23975875
- Nkx2-5 (NK2 homeobox 5): ISO from ClinVar PMID:25741868
- Pygm (glycogen phosphorylase, muscle associated): ISO from ClinVar PMID:25741868
- Vps13d (vacuolar protein sorting 13 homolog D): ISO from ClinVar PMID:25741868
- Kdm1a (lysine demethylase 1A): ISO from ClinVar PMID:24838796
- Dnm2 (dynamin 2): ISO from ClinVar PMID:16227997; ISS from MouseDO
- Slc25a4 (solute carrier family 25 member 4): ISO from ClinVar PMID:25741868
- Dync1h1 (dynein cytoplasmic 1 heavy chain 1): ISO from ClinVar PMID:10862709
- mt-Nd1 (NADH dehydrogenase 1, mitochondrial): ISO from ClinVar PMID:23246842

Genes annotated directly: ISO from ClinVar (9):
Coq8b, Gpd1, Letm1, Plod1, Prkar1a, Stt3a, Trappc11, Trrap, Vcp

Identifier: DOID:423
Synonyms: Myopathic Condition; Myopathic Conditions; Myopathies
Parent terms: is a muscle tissue disease
Child terms with annotated genes: X-linked myopathy with excessive autophagy (1); myoglobinuria (6); myofibrillar myopathy (25); King Denborough syndrome (1); rhabdomyolysis-myalgia syndrome (1); congenital myopathy (115); myopathy with extrapyramidal signs (1); neurogenic scapuloperoneal syndrome Kaeser type (1); myofascial pain syndrome (3); myositis (87); mitochondrial myopathy (76); muscular atrophy (140); polymyalgia rheumatica (5); Developmental Delay with Hypotonia, Myopathy, and Brain Abnormalities (1); Tubular Aggregate Myopathies (8); Myoectodermal Gonadal Dysgenesis Syndrome (2); Reducing Body Myopathies (1); Myopathy, Epilepsy, and Progressive Cerebral Atrophy (1); Neutral Lipid Storage Disease with Myopathy (1); Sarcoplasmic Body Myopathy (1); MYOPATHY DUE TO MYOADENYLATE DEAMINASE DEFICIENCY (1); Alcohol Myopathy (1); Myopathy with myalgia, increased serum creatine kinase, and with or without episodic rhabdomyolysis (2); myopathy of extraocular muscle (5); muscular dystrophy (265)
